# PMC10361959-41419 2023 5985 MOESM1 ESM.pdf-748-ZNF85 ZNF85

Organism: Homo sapiens
Source: Enrichr library Rummagene transcription factors
Set type: gene sets mined from supplementary tables of open-access papers
Resource: https://rummagene.com/

Genes (11):
- ATP4A (ATPase H+/K+ transporting subunit alpha)
- CACNA1A (calcium voltage-gated channel subunit alpha1 A)
- CCDC159 (coiled-coil domain containing 159)
- CEACAM20 (CEA cell adhesion molecule 20)
- COLGALT1 (collagen beta(1-O)galactosyltransferase 1)
- DMKN (dermokine)
- FKBP8 (FKBP prolyl isomerase 8)
- FZR1 (fizzy and cell division cycle 20 related 1)
- NFIX (nuclear factor I X)
- PIN1 (peptidylprolyl cis/trans isomerase, NIMA-interacting 1)
- RAVER1 (ribonucleoprotein, PTB binding 1)

Study: PMC10361959
